# GRK5 (G protein-coupled receptor kinase 5)

Organism: Homo sapiens
Source: KEA3, ARCHS4.coexp library
Content: genes co-expressed with the kinase across public RNA-seq samples

Co-expressed genes (300):
RUFY1, CCDC175, KIF28P, FAM89B, DAPP1, GASK1A, CTSA, PCSK6, LSMEM1, TPST2, MLH3, SCGB1C2, GUCY1B1, DDX11L2, TLN1, PTP4A2P2, ENDOD1, DOK2, GP6, PECAM1, DDX11L1, SMOX, CAVIN2, ITGA2B, PTGS1,
F13A1, TRAPPC1, SCGB1C1, ABLIM3, PRKAR2B, OAZ1, NRGN, TMEM40, FYB1, ITM2B, PCDH12, FLI1, UBL4A, TSPAN33, UBALD2, AFAP1, CXCR2P1, RAB37, PRKCD, ALOX12, GP5, MBNL1, CD93, TUBA4A, MYL9,
MARCHF2, CTDSPL, ARHGAP18, RRM2P3, ABHD17A, NT5M, GPR55, RASGRP2, GNAI2, IKBKG, PROS1, MYZAP, EHD3, RGS18, FRMD3, CCND3, ITGB3, SEPTIN5, SLFN14, TRIM8, NID1, RPL23AP7, PGRMC1, PRR7, FERMT3,
STAT6, MGAT4B, GAS2L1, RGS10, CDH5, ARHGAP6, ELOVL7, NEXN, SELP, KLF2, METTL21EP, RAB4A, GP1BA, JAM3, TGFBR2, ARPC1B, IRAG1, NCK2, CABP5, LTBP1, MFSD2B, SLC44A2, TAGLN2, PLEKHO1, TREML1,
DDX11L10, PPBPP2, ELK3, TGFB1I1, STK40, SPOCD1, RAB27B, MYH9, TMEM140, UBXN11, RAB32, CETP, CLEC1B, MMRN2, SNN, THEM5, MGLL, NT5C3A, WHAMMP2, NAT8B, SNAP23, BPIFB3, TSPAN18, PDE5A, AGPAT1,
BICD2, TUBB1, TLR5, LDLRAP1, GGTA1P, PBXIP1, RGS6, WHAMMP3, TPM4, TGFB1, TRAPPC3L, ECE1, CFAP161, P2RX1, HACD4, MINDY1, INKA2, CMTM5, MAP3K7CL, PITPNM2, LIMS1, RNF11, PLA2G12A, BCL6B, PEAR1,
RAB31, PTPN18, ZNF185, ANKRD9, GFI1B, ARHGAP45, GNAZ, GRAP2, ACRBP, PPBP, CYB5R3, RAB43, PF4V1, GP9, SKAP2, ATP2A3, LGALSL, SPX, NCBP2L, DUSP22, R3HDM4, BANK1, OST4, TMEM158, WDR1,
LTBP4, GLYATL1P1, ANO6, CCNY, H2AC6, LIMS3, MMD, LRP10, CDKN2D, SLA2, RASA3, AGBL5, PTPN12, H3C10, TNFSF4, TSPAN9, MYLK, ZYX, ACVRL1, ARRB1, OR2B6, PIP4P2, TMEM204, XK, INPP5A,
SCFD2, PDLIM1, MOB2, LY6G6E, SMIM5, EGF, TMEM91, TUBA8, PDZK1IP1, ST3GAL3, CDC14B, LY6G6D, PACSIN2, SH3BGRL2, PF4, TRIM58, CALHM5, PADI4, ANKRD55, CALCOCO1, KCTD20, MIR1199, PCGF5, CPNE5, JCAD,
MEPCE, CMPK1, BMP6, GMPR, NCOA4, GNG11, LY6G6F, ENKUR, SLC24A3, PACS1, ADIPOR1, ABTB1, SPDYC, E2F6P4, SLC10A3, ESAM, VSIG2, MAX, SEMA4D, PLAAT1, VCL, DAB2, BEND2, MTPN, LEPROT,
SAMD14, PPP1R18, FAXDC2, KIF2A, STOM, MCUR1, SEC14L1, FAM110A, PRUNE1, LGALS12, GCOM1, WIPF1, SUSD1, SLC35D3, CCDC92, HLA-E, RHOBTB1, GP1BB, PDGFRB, MAP4K2, WBP2, GIMAP8, TBXA2R, EPAS1, GSTA6P,
ILK, F2R, MFAP3L, OR2W3, TECPR2, HEXIM2, GNB5, KLF13, AQP10, PLEKHA8P1, GIPC3, TAF10, MIGA2, TMEM185A, DDX11L9, ETS1, CD226, PTCRA, LAMA4, LRRC32, TRIM40, LBH, RSU1, ADGRA2, LPAR5
